RNA-binding protein and cell line: DDX43 K562
Species: Homo sapiens
Database: ENCODE eCLIP, as collected in the RBP Gene Set Collection v1.0
Content: genes whose RNA carries reproducible eCLIP peaks of the protein in the named cell line

Bound RNAs (3397):
SHPRH, KAT2B, ARVCF, TRMT2A, SACS, ACAD9, DHX30, CITED2, UBE2Z, ZNF74, VEGFA, FBH1, MALSU1, IL40, POLE, MATK, MAP3K5, RAC3, CHD9, QARS1, RN7SKP166, TBK1, UFD1, ABCA7, ARHGAP19-SLIT1,
CDC42BPG, BMS1, SAP30, MLLT10, KIF14, RSF1, ANKRD39, EIF4G1, MAPRE1, SMC4, DDX52, TARS1, NRXN3, AKAP9, HNRNPUL2, MRFAP1L1, PRKCZ, SEPTIN5, TAFAZZIN, ILK, FBXW5, SLC7A5P2, OTUD5, TMOD1, MTG1,
RSKR, TRPM4, HMG20B, TRIM27, RNASEH1, RHBDF1, INF2, PRMT2, TBCE, RPS5, U2AF2, NDUFV3, PRMT1, NFIX, SGSM3, NUP62CL, PPP1R15B, FUS, VPS13D, WDR27, MRTFB, TPP2, MRPL55, SQSTM1, EPS15,
HMGXB3, TMBIM1, CPSF7, KIF18B, PPM1F, RPLP1, LSM14B, TPM3P9, DYRK1A, FOXM1, EXOC3, PHOX2B-AS1, TGIF1, PTBP3, CSTF2T, PRRC2B, PNISR, RNF138, GABARAPL2, TSC22D2, ABCC1, B3GALT1-AS1, PPP2R2D, CAVIN1, AP2A2,
TONSL, ERBIN, GATAD2B, PRICKLE3, PA2G4, MAST2, ENOSF1, NDST1, CTCFL, UTP6, HIPK2, KLC4, CPED1, PRKAR1A, PMS2P9, ACADVL, RN7SKP72, PASK, ANKRD11, VPS13B, QKI, PGK1, GID8, CDKN1C, CARS1,
PICALM, DHRS3, KLHDC2, MNMIP1, DIP2A, H3C10, RACK1, DNHD1, IER2, SNAPC4, RABGAP1L, ANKRD13A, TBL3, RIF1, HFM1, HDAC3, ZUP1, RACGAP1, AP1G1, SRSF7, MICAL3, CEP152, YDJC, LEMD3, LUC7L3,
USP10, NME2, KMT2B, AHDC1, GPBP1, ACLY, INVS, CSTF3, CDK5RAP3, CSNK1G2, EIF5AP2, SACK1D, CRPPA-AS1, NMNAT3, MARCHF7, SCAND3, GARRE1, RERE, CDH22, CLK2, TANK, MASTL, DNAJB1, PRKRIP1, ABCD4,
INO80B-WBP1, NLRP1, DOCK2, GATAD1, PCBP2, ABCA3, LUC7L, ANKRD36C, RN7SKP163, MTHFR, SYMPK, MYO6, SORT1, PRDM15, HDAC6, SRPK2, RBM34, SH3GL1, NOL9, CDC37, GRPEL2, TYMS, ATN1, FNTA, SDHAP2,
PTAR1, DROSHA, KDM5B, MKS1, COMT, SRSF11, WDR6, RTEL1, TCIRG1, RLF, SZT2, CDK12, YWHAQ, PDIA5, CARD9, ZYG11A, USP22, CCNB1, G3BP2, NCK2, HNRNPM, GTF3C5, RN7SKP124, TDP2, DDX19A,
RN7SKP9, RN7SKP71, ERVK3-1, AGPAT4, DENND1A, RAB18, NONO, PSMD4, ATP13A3, CCDC57, RN7SKP86, PRCC, TPR, CUX1, CBX3, CR1L, SELENOOLP, TAF1, H2BC8, PIP4P1, DDOST, RN7SKP255, HTT, PIK3C2A, HYOU1,
RN7SKP160, VPS39, OSBPL2, ORC4, EXOC4, C5orf15, SPAG5, LSS, ECH1, NR6A1, HMGN1P18, STK38, DDX18, STUB1, ZNF410, C1QTNF7-AS1, MYLIP, MRE11, PKN3, TTI1, LEO1, CFL1, SEC61A1, UBE2N, MYRF,
KIFC1, PPP4R3B, SNRNP48, TPTEP1, RN7SKP8, POLD2, PRKCSH, MSH5, NADSYN1, TET1, NGLY1, NDST2, DPP7, GTF3C2, GRIPAP1, CFDP1, ABCF3, EXO1, PLCG2, WIPI2, GK5, POLR3E, N4BP2, MKNK2, ING3,
TIMM23B, TERF2IP, RPS15, POLR2C, ZNF775, GIGYF1, C11orf98, HADHB, ZNF76, SNX2, ZNF518A, ARFGEF1, RPL32P3, CYTH1, TTLL4, SLC26A6, ACTR5, CEP192, DCAF15, EOLA2-DT, ABCC4, PARP2, CDC42SE1, TRIM28, CAPN1,
ABCB8, AIG1, AHSA2P, VCL, ACTR6, ZBTB48, HMGCR, SIMC1, SLC9D1, OPA1, MCAM, RN7SKP175, CDK6, CROCCP2, ZPR1, AGAP1, ERCC3, CLIC4, UNC45A, NTRK1, USP53, SKIC2, DYNC2I1, KIFC2, WDSUB1,
NFE2L2, OPLAH, ZDHHC7, LTBP1, CHCHD3, RC3H1, WDR3, PROSER2-AS1, IER5, RPRD2, PPT2-EGFL8, HMGN2, GRINA, DHX15, ANAPC2, CCDC50, CHMP6, ZNF512, E2F3, PIKFYVE, RANGAP1, ABCF2-H2BK1, CHD4, PPP5C, DCAF1,
ZNF175, TBC1D24, RNU6-32P, ROR2, CEP83, IPO5, NGDN, RAF1, IGF2BP1, LAMTOR5, ZC3H14, FBXO44, PRPF38B, NME1, PDZD8, ZNF106, MEF2D, MAPK3, RECQL4, WASH2P, GSE1, EHMT1, REV1, IFRD2, FEZ2,
ARPC4-TTLL3, RN7SKP176, TRAPPC8, TMSB10, LINC01411, TBCK, PDAP1, PIDD1, DDIT4, RNVU1-2, LUC7L2, GUK1, ATP6V0A1, DTX2P1-UPK3BP1-PMS2P11, RHOC, RN7SKP189, UBR4, ATG4B, PYCR1, CDKAL1, ATP5F1B, SPRED2, JMJD1C, LTBP4, SAMM50,
DYRK3, CLN6, TSC2, RN7SKP186, SUGT1P4-STRA6LP-CCDC180, AURKB, SCAF11, BAIAP2, RNH1, ZFYVE27, PSMC5, SEMA7A, PLOD1, AKNAD1, MCL1, MYB, RFC1, CLASRP, EZH2, PKD1P6, ZFP64, ACTR1B, ANKHD1, PARP1, CCT6A2P,
TTC17, RNF44, DBF4B, ARID3A, ZFPM2, EIF2B1, PLXNA3, RN7SKP108, ADAM10, SF3B2, CPOX, GGNBP2, POTEKP, UBE3C, ARL8A, ACSM3, WNK1, BLTP2, ENTR1, AGPAT3, MTFR1L, QSOX2, DYNLT2, SLC71A2, CALML4,
SLC20A1, COL22A1, GTF3C4, PSMA5, INTS3, GSS, DHX33, IGF2BP2, STARD3, PDLIM7, SPOUT1, TNIP2, TGOLN2, HBG2, HMGB1, CDK5RAP2, YWHAH, DOT1L, DARS1, DDX31, PRKX, TBC1D9B, NOL10, PAFAH1B1, KMT2E,
KCNIP2, STXBP3, TBCD, ARFGAP2, PTMS, MTA2, NUCB1, PSPC1, GSPT1, TSSC2, NEDD8, GIPR, JMJD7-PLA2G4B, SUPT16H, TXNDC5, NUP62, RN7SKP144, ZNF431, MED13L, GON4L, SGSM2, ZNF117, APOC1, CTNNBL1, SLC4A7,
SPCS3, FAR1, ARHGEF2, BTNL9, HARS2, MIR6125, SMARCB1, PI4KB, USP45, RN7SKP227, COPG2, WASL, ATP6V0A2, BHLHE40, DDX46, TRAP1, KEL, MIR3940, UBN1, WDR45B, CNOT10, PLEC, YTHDC2, SEPTIN9, SPTA1,
RN7SKP173, RBL1, MPHOSPH10, RBM39, RPN2, SEL1L3, ZNF8-ERVK3-1, TBC1D17, PDE3B, DRAP1, TUBGCP6, PTPN11, SNAI1, GMNN, TEC, LDLR, ECD, SPTLC1, NEDD8-MDP1, SNX4, NAPA, OSGEP, JTB, RANBP3, ITPKA,
MGA, NCAPG, SH2B1, POLE3, USP37, IMMT, LINC01203, GGA3, MCM8, CCDC77, ARID1A, SRCAP, CAPNS1, TOP2A, TNPO3, SOCS1, SLC4A2, NSUN4, TSPYL2, ITGAV, SAP25, HNRNPH3, LETMD1, DDA1, ERCC2,
REXO2, G2E3, DNAJC6, NSD2, QRICH1, MUS81, LRRC57, PBRM1, PDPR, SLC43A3, DGLUCY, OTUD3, TAF13, SMPD4BP, MRNIP, RHOBTB1, PHC3, ATG7, ELAPOR2, SRSF4, GOLGA2, RARS1, LINC00470, ENO2, DHX34,
NSUN5P1, FNIP1, PLK1, ERCC1, MAN2C1, EBNA1BP2, CHKB, NAP1L1, ATXN7L3, NUP155, C2CD2L, MIDEAS, VPS41, LINC02864, USP9X, TNKS, TP53BP1, HSPA9, ABHD18, RBM15, RB1CC1, PRKCA, PAXX, WASH8P, FLVCR1,
VEZF1, PARP6, SPAG9, FIBP, MAPK1, IFT172, GTF2H1, PARP14, PSRC1, PCYT2, NFRKB, HAUS4, COG5, RN7SKP119, FANCA, UBE2Q2P2, FDXR, PRMT7, BET1L, MT2A, TCERG1, KLC1, HES4, STX5, CERT1,
ZNF770, GTPBP2, RNF157, BRAF, SEC22B, PDF, PID1, NPM1, CHD3, SRPRA, WRAP73, HSPA8, NFYC, GCC2, UBE4A, CTCF, FDFT1, ZNF100, PPIH, GLE1, PDXDC1, SREK1, SLC4A1AP, TUFM, ACTBP8,
DAXX, SMAP2, ZBTB11, PSMD13, WRN, MAFG, FAM91A1, KLHL18, TIMM8A, SGTA, MED15, PPP1R8, RAPGEF6, ESYT2, TALDO1, WDR43, ACTL6A, DIAPH1, COPE, ARIH2, CD2AP, CCDC180, HSPA1A, KIF16B, CASC3,
CDCA2, RN7SKP80, TRAF7, ASNS, RN7SKP44, SMARCAD1, FCGR2C, ICA1, NTMT1, EIF2S1, CREBZF, ISL2, NDC80, WASHC1, YLPM1, RRP7A, HSDL1, GOSR1, PPFIA1, SH3BGRL, SMAD4, GBF1, KMT2D, RN7SKP191, RELN,
LINC02506, GOLGB1, STAT3, NCR3LG1, STK11, PABPN1, DDX39A, MAD1L1, DOCK6, ATP1A1, UBAC2, RPS11, LAP3, SNX6, G3BP1, INTS2, MAPRE3, CSNK1D, RBM22, HIC2, METTL17, SDE2, LRP5, SDHA, FDPS,
KDM4B, NOP58, UCKL1, TRIP13, LARP1, TIMELESS, BRD2, TFB1M, RIPOR3, CLPTM1, H2BC15, CYCS, SMURF1, H2AC11, PSMD11, NRBP1, TTC27, HOOK2, PRPF8, ARID2, NECAP2, PSIP1, ZSWIM8, UXT, AP2A1,
GTF2H4, SRSF9, SPART, SNRPA, FECH, HECTD4, FBXO3, DYNC1H1, OST4, STRN3, ARID1B, RNU6-98P, NDUFA2, NSMF, RAVER1, MRPL46, C2orf68, MCEE, XRN1, RN7SKP65, ITPR1, NEIL3, ELOVL6, RAB40C, RNF10,
BTK, DMTN, THOC2, COL18A1, KCTD2, NCAPD2, PPP1R12A, KLHL17, MRPS2, DGAT1, ULK1, PITRM1, PPFIA4, NUP160, FMC1-LUC7L2, MIS18BP1, RENBP, EMC1, ANP32B, CIZ1, ELOF1, PSMD3, HMGCS1, PRAME, DDX17,
RRP7BP, ZC3H18, MYO1D, PPP2R5D, CDC42BPA, CDC5L, IMP4, MLLT6, UBTF, NRBP2, SIN3A, HADHA, LINC01013, FUBP3, SYNCRIP, RN7SKP231, SUZ12, MARK3, CPSF6, SFSWAP, ATP2A3, SESN2, VAV1, ITGA5, MBTD1,
ERV3-1, ARAP1, APEH, PTGES3L-AARSD1, DNMT1, PRKCB, GPATCH1, ANKRD36, IMMP2L, STARD7, TRIM65, NCSTN, LSM5, TOMM20, RAB7A, RNA5-8SP6, USP21, ANO8, EXOSC9, ANP32A, GABBR1, CDC45, ALG13, UBE2I, PGPEP1,
NMU, MDM2, TRMU, TARDBP, SPTLC2, EIF2D, GAK, BUB1B, CAMKK2, ANKHD1-EIF4EBP3, AP1B1, MRPS23, RNU2-2, TRIM39, RAB5C, ARHGDIA, CRYBB2P1, PRSS21, LINC01783, STAT2, PTDSS2, ERO1A, MSMO1, FAM120A, TTLL3,
RPS6KA1, THAP9-AS1, HNRNPL, RPS6KB2, PHKB, ZMYM4, PTPN1, STK40, CLK3, RN7SKP115, OFD1, TNFAIP2, PLEKHM2, MTPAP, KDM2A, RFWD3, MAP2K7, STX6, CCDC137, RCC2, PPP4R1, GBA2, ANKRD30BL, NELFA, TFRC,
AP1M1, RNPEP, PRDX1, XPO1, CNTRL, CCNK, TJAP1, SYNGAP1, AZI2, NPIPA1, ESS2, RAD51, STAG2, CTNNAL1, AKAP8, MAGEB17-AS1, ZMYM3, SPIDR, NUSAP1, RNF34, SHTN1, KATNA1, NAPB, RAC2, SIL1,
ZFP36L2, ATP13A1, KCNMB3, PRPS2, REXO1, ELL, SNHG12, FLOT1, RAPGEF2, WDR59, COA1, PRRC2A, SUPT5H, CTNNA1, REPIN1, DAGLB, FAM13A, HMBS, C11orf24, GPI, PGAM5, UBFD1, DAP3, RILPL1, RPL35,
EXOSC2, SENP3-EIF4A1, SART1, DAZAP1, DCUN1D4, ELOVL5, TTC3, SMG1, TMEM135, HSP90AA2P, RN7SKP170, HNRNPC, GGT7, CCDC174, CMTR1, SERPINB9, ILRUN, BRD4, OGFOD1, RIMKLB, TATDN2, PSAP, RABGAP1, NOAZFP, NASP,
ZNF282, PPP6R1, ABHD3, PFKL, PDS5A, KIDINS220, GRSF1, YTHDC1, RPL30, SART3, MGAT4B, UNC13D, CNOT3, FAM50A, CHPF2, B3GALNT2, ANKS1A, ID1, GPR108, GATA2, ATXN2L, MINDY2, LIMS1, SLC19A1, FTL,
WDR26, SIRT1, DCAF6, FUBP1, CSE1L, UHRF2, PIM3, HINFP, BICD2, TMED7-TICAM2, SIRAL2, PHACTR1, GUSBP11, CRCP, VHL, RN7SKP79, STAT5B, POLR3K, CCHCR1, NDUFA10, PRP4K, OBSCN, TMEM63A, SNRNP25, NOP10,
CCDC32, TBC1D20, U2AF1L4, CLTC, RIOK3, AIMP1, DDX21, SYVN1, ANAPC5, ARL6IP1, CHD1, SLC12A4, EXOSC10, SRSF10, PAK4, PKM, AHCY, TPD52L2, MACF1, AZIN1, LASP1, PTPN23, NAP1L4, PPP1R12B, ARHGAP17,
YOD1, MOV10, CEP72, ABCF1, DNAJC5, GTPBP4, KDELR2, DDX55, ANAPC7, DGCR8, NAA11, SRRT, CWC22, SBF1, SARS1, MIR1227, TMEM50B, PPP1CB, PFKP, MXD3, METTL16, ARPC1A, FBXO9, PDXK, ZBED10P,
FLCN, ASXL1, PBX2, RAP2C, ENPP1, STAT6, LRRC47, KDM3A, KIF1B, MARS1, CRK, ZNF367, NT5DC2, CD46, STRN4, KDM3B, LIMA1, MICOS10-NBL1, MLLT1, PCID2, AGK, SIN3B, SLC39A11, TTC21B, ELK4,
COTL1, SPTSSA, NBEAL2, PFKFB2, MSH5-SAPCD1, TAX1BP1, ZNF761, GATA1, CUL4A, TRIM5, NUCLEOLIN, UBE2M, DCAF8, CEBPZ, GLRX3, SF3A1, FADS3, NUP214, PANK4, ZNF512B, PPAN, URB1, BRCC3, LYN, SGMS1,
CRELD1, MAPKAPK5, PDXDC2P-NPIPB14P, LPIN2, VPS16, DDX51, GLMN, ANKZF1, MVD, NCOA1, MAT2A, EIF2AK3, RIC8A, FAM193A, MPHOSPH9, RLIM, CEBPB, IFRD1, LINC01029, PPA2, GYS1, SLIRP, RN7SKP251, LRBA, SLC8B1,
SPTBN2, MTMR4, PTCD3, PML, PIN1, ESPL1, RBBP7, H3-3B, USP8, KDM4A, ATL2, TADA2B, CALU, CLEC3B, HNRNPA2B1, HOXB3, SH3BP5L, SASS6, TMEM161B-DT, DENND4B, MAP7D1, IL4I1, CPNE1, ATF4, AHCYL1,
PAXBP1, ZGPAT, TFG, C22orf39, ACO2, EFR3A, CCAR2, PIP4K2A, FNDC3B, SHOX2, SRSF1, FANCL, JPT1, CCDC93, SUZ12P1, COPB1, ENO1, PHKA2, CENPC, RTF1, GAB2, ATP5F1C, SBNO2, CIRBP, TIMM13,
TRIM37, MEF2C-AS1, GOLGA8B, TRAF4, VPS28, DIDO1, EIF4G2, RNA5-8SP2, HBE1, TRIM11, DOCK8, CCNL2, MAPK12, ARHGAP19, MIDN, TAGLN2, ZCCHC8, USP20, NUP98, EHBP1L1, RN7SKP93, NBL1, EFCAB14, ARB2A, LONP2,
FAM204A, RNF149, RN7SKP296, CHAF1A, UBE2Q2P1, CPSF4, HOXB-AS1, P4HA1, NSMAF, TEX10, LINC01138, SUSD1, IL6ST, BAZ2A, WDR46, OSBPL9, ANKRD23, MTFR1, MYBL2, ZNF622, GAB3, MTCH1, ZNF384, CCNF, TFR2,
HERC2, RNVU1-31, TGS1, RPS27AP12, C12orf57, GOLGA8A, UROD, MRPL42, RN7SKP178, POLN, FYRD1, ERLEC1, THAP4, CCNH, RPRD1A, ARFIP2, HMGB2, COPB2, AUP1, POLR2B, RBM4, ARHGAP45, ANKRD27, POLR2E, NOP14,
NSUN6, MIR939, CAND1, CAST, DBN1, FLOT2, SORCS3, URI1, TYW1B, DCAF16, ADAR, ARAF, NDEL1, MIB1, TIMP1, SNX29, RN7SKP187, ANAPC15, SPC25, MBTPS1, PIM1, STX2, MICALL2, MYL4, TBCA,
HSPG2, RPS6, LINC01002, RPS6KC1, ST6GAL1, MCM3, PKD1P3, TIMM10B, PCNP, RALY, EDC4, AKIRIN2, WDR45, EME1, SNX8, CENPO, BUB3, PKP3, HMGN1, CCNB2, NARS1, CD37, PLK4, ETF1, PLCXD1,
SNHG32, MTCL1, FAM219B, AKT1S1, PLEKHB2, FANCG, FBXO7, TLN1, EHMT2, TTLL12, NT5C3A, CTNNB1, PLA2G4B, IGF2R, DHCR7, MED17, RN7SKP269, TOR1B, ANAPC1, ELP1, USP32, GATAD2A, ANK1, H1-3, COPA,
C5orf34, LRRC61, MFN2, CPNE7, NOP56, KIF20B, OSBP, SNHG20, CKAP5, TRRAP, ANKRD28, DHRS2, SRSF6, LINC02198, CDK1, WDR62, CIB1, ACTG1, PLCB3, ADD1, WARS1, ERGIC3, BLTP3A, NPEPPS, BUD23,
RSBN1L, NUF2, USF1, CTPS1, MGME1, NUP153, RN7SKP180, MAEA, RNF40, JPX, KIF5B, SETD5, RN7SK, TPM2, BPNT2, PVT1, EIF3G, CDR2, TROAP, SETD1B, HOXC9, NCOR1, FNBP4, HIRA, ADAM9,
RN7SKP36, OGT, PPP2R3B, EIPR1, NOC2L, SLC25A37, EIF5A, TRPC4AP, RINT1, NUDCD2, VWDE, RBM12B, ACVR1, PATL1, CPEB2, TMC6, BMS1P4, ASAP1, TADA3, MAP4, GLYR1, MDC1, PUS7, PTBP2, KNL1,
SRP14, MCCC2, PLSCR1, FXYD5, NF2, RBM26, TNFRSF10A, ZFR, RN7SKP297, EPN1, POM121C, PYGO2, ZNF740, DHDDS, SARNP, KMT2A, CASP2, CALM1, GOLGA4, MAP2K2, SAMD4A, MPZL1, AFDN, BCAT1, ZNF432,
GFPT1, IST1, EML3, LARP4B, RBMX2, MRRF, BRPF1, RAD54L, LSM4, CNTROB, ZNF598, LAS1L, CYTH2, GS1-600G8.3, SIK3, USP19, BTG3, PSMD2, ENTPD4, CCDC124, ZNF316, PLEKHJ1, NAF1, FASTKD2, MKLN1,
COPS6, NAA40, MSH6, HP1BP3, PCMTD1, FCHO1, SPPL2B, PSMC6, ARHGEF1, EZR, MSL1, XPR1, ZNF266, CLCC1, RBM17, CHMP2A, MICU1, TAF15, HNRNPH1, PITPNM2, SEPTIN6, NUFIP2, JADE1, SLC25A1, NSMCE1,
EIF4A2, VIM, POLR1E, SLC25A44, PSMD12, PRPF40A, FNDC3A, MGC4859, SF3B1, POLG2, VWA8, WDR13, CBFA2T2, PAICS, HNRNPU, NSUN5P2, KPNA4, CDC42BPB, HOOK3, ATRX, KATNBL1, SLC2A3, RPAIN, DMAP1, PPP1R37,
RAB24, CSNK1A1, PFAS, EIF4A3, PCF11, UBE2O, PHGDH, RN7SKP114, RBM14, INTS11, FHOD1, AAK1, PIK3C3, GDI1, NCOR2, TKT, GMPR, RBSN, TOP2B, STXBP5, SAP30BP, METTL26, MBD3, RUNX2, RAD23B,
LINC00910, CDC73, WDR1, PRELID2, FHIP2B, SMARCA4, HAPSTR1, PPIE, MACC1, MID1IP1, RNF111, DLG1, DCXR, HDGFL2, AFG3L2, TIAL1, CIT, SLC7A11, TTC14, CDC6, MARCHF3, ACBD3, GTF3C1, CEP295, IGFL2-AS1,
METTL14, PHLDB1, PMPCA, WDR11, LDHB, ADAT2, RAB12, ZNF692, C9orf78, MSN, DNAJA3, RPL3, ABCA2, SOX12, ZC3H13, CSAD, SMARCC1, WASF2, FGD5-AS1, SPTBN1, DHX38, E4F1, KLHL42, KCNK5, GNAI2,
ZFP91, UBAC1, ANKS6, SDHAP4, SENP2, BAHD1, RPL31, CHTOP, PRKDC, ERP29, LTBP3, RPS9, SFXN1, TXNIP, TRAPPC12, RN7SKP203, GRK6, CFAP298, SUV39H2, CENPK, SNX9, TOP1MT, POU2F1, NARF, SYNJ2,
RTEL1-TNFRSF6B, NBAS, CCDC6, SNX27, RBMX, ZFAND5, UXS1, FURIN, GET4, PHF12, PSMB4, BTAF1, RNF114, CLUH, BSDC1, BAG6, FAM13B, FANCD2, BRD10, BCKDK, JMJD6, ACIN1, TBC1D23, NCOA3, PDXDC2P,
GINS4, ZNF609, RAP2B, RN7SKP245, MBOAT7, HECTD1, HSF1, KHSRP, PSME4, NMT1, PFDN5, SECISBP2, TUFMP1, ADD2, NIBAN1, NDUFV1, KCNJ6, SFMBT2, RRN3P3, CSNK1E, EIF1, STX16, TJP2, KRT8P39, GSTK1,
PUF60, YY1, EP400, VPS26C, RBM28, ZNF638, IARS1, HERC4, MAPK14, GLA, KIAA1191, RALGDS, ACSS2, PRIM1, CREBRF, UBR3, MAPK8IP3, LIG1, GIGYF2, NOLC1, NANS, RAN, RNU7-1, AGAP3, LINC01355,
DRC4, DIP2C, SEMA4C, SEC13, PIP4K2B, FASTK, SLC37A3, OSBPL3, SLC6A6, KCNQ1OT1, IL1RAP, KLHL15, SON, AGO2, DDX47, EGFL7, SUGP1, CLNS1A, CLINT1, NUP93, PSMD8, WNK4, SP3, SLC38A2, MECP2,
CEP131, PMM1, NR2C2, COP1, MYL12A, C1orf52, USP48, MXD1, TSNAX-DISC1, MBNL1, ANP32E, ATP6V1B2, TESC, ADD3, LMNA, PKN2, PTK2, UQCRC2, POLA1, POTEE, ATP8B2, NELFB, NEMP1, DDI2, EIF3F,
GUSBP18, TRIM38, AREL1, NCKIPSD, SPG7, MYO18B, ALDH2, TAOK1, RFC4, ATL3, SETD2, MIB2, RN7SKP162, NUP133, XIST, ATP5IF1, RNU2-23P, MYH10, PKP4, MRPL16, SLC2A4RG, TMBIM4, DDHD1, GALNS, LPCAT4,
RUVBL2, MRS2, TMEM165, ANO10, GTF3C3, POLR1A, PTPRS, SNRNP70, RNA5SP216, UCHL5, RFC5, RABEP1, ATR, CLASP2, RPS6KA4, TNFRSF10B, GNAL, RNA5SP145, POLR3D, SUPT6H, TBC1D22B, SEC24C, MRPL2, BRWD1, DDB2,
ARHGEF7, LZTS2, PCGF6, SYNGR2, CLIP1, GAGE2A, SMG5, LRCH3, DSCR4, UBXN4, GRIN2D, CAD, USP15, POLA2, ACTR2, KAT8, RNF8, IDUA, MED26, CCDC26, PHIP, ADSL, GNPDA1, CRAMP1, SCAF4,
CHAMP1, PTGES2, ESPN, PCNT, KMT5C, KRI1, PKD1, SND1, FKBP5, UAP1L1, PPP4R2, PPT2, EDEM1, NCAPD3, ZFAS1, NME4, SLC6A8, SPRED1, PRRC1, SEC31A, DNM1, L3MBTL1, TNNI3, UBXN6, MKRN1,
ITPRID2, ILF2, USP3, DUSP8P5, GATC, ABCA13, NECAB3, INPPL1, RHBDD1, NMD3, TRIM39-RPP21, DYNC2I2, AARS1, DNAJC11, TMEM209, TRAK1, SETD1A, OGA, LRP8, PNP, EIF2AK4, DCP1A, PACSIN2, PAAF1, PTK2B,
LMLN-AS1, TYK2, MIGA2, SACM1L, DLG5, SKP1, RNVU1-14, NDUFS3, MAP4K4, TEX54, POLR2I, SF3B3, RN7SKP169, INTS1, HAUS8, ACTN4, GFOD3P, AP1G2, HERC2P2, SNRNP40, MFN1, TXLNA, SBNO1, ATG2A, BRF1,
DDX23, BCOR, LINC01766, COA4, RPL22L1, CAMTA2, SCFD2, IPO7, NCAPG2, CUL4B, NUP107, KLHL22, ACAD10, MED12, NUP43, NPM1P27, AK2, CDC20, DLAT, CALCOCO2, RARS2, NADK, THUMPD2, ATP5F1A, SLC11A2,
RASA3, GOLGA1, AGO1, IKZF1, BUB1, SREBF2, ABCC5, H3C4, PARPBP, KIAA0232, EIF4A1, SATB2, RBCK1, GOLPH3, STXBP1, BABAM1, CCAR1, HNRNPK, DYNLL1, MRPS15, D2HGDH, DDX56, RANBP1, RAD51AP1, NNT,
RRN3, SCAP, TYW1, AKT2, ARGLU1, BCR, RASSF1, TAF11, SKI, DNMT3B, IREB2, NFATC2IP, RNVU1-1, PSD4, CLEC16A, ARL15, ABI1, MDN1, CCDC12, DEF6, B4GALNT4, TOP3A, CCDC183, FGFR3, UBL5,
MYC, CREB3L2, RHOT2, LARP7, CARM1, RBM6, ETFB, SLU7, TRIM24, STRN, NEK2, CLCN3, NAA10, MUC20-OT1, BRD1, CHMP5, IMPDH1, GPAT4, NIPBL-DT, LPIN3, ATF5, MAGEF1, NMNAT1, HAUS3, ZNF394,
TIMM23B-AGAP6, UBA52, EIF5, FRRS1, MYSM1, RFC2, MUC19, HIF1A, UBBP4, CDK13, BEND7, AKAP8L, FBXO42, TNNT1, CTR9, C20orf96, MTMR14, ETNK1, CTTN, PSME1, SAFB2, LIMD1, GALNT12, PIGQ, RN7SKP185,
HDAC5, C6orf62, SF3A3, PGP, ODF2, EGLN3, CNOT1, ACTB, SNHG5, TEP1, RAD23A, RNU1-11P, CAPZA1, BCCIP, C1orf174, JARID2, GLS, PHF1, UBE3B, HBP1, SRSF2, MED16, ATG16L1, SNHG15, ARFGAP1,
SRRM1, CAPZB, NFIA, XPO7, CEP43, SEC14L1, FLNC, CHMP4A, ST3GAL3, RPL10P16, PHRF1, USP42, MLX, P4HB, NR2C1, EVL, RRP1, CNOT11, PIAS3, TOMM5, FKBP15, RYR2, PBK, ADK, GNB1,
SAR1B, GAPVD1, TRAF2, FER, PIEZO1, POLR2A, PPP1R15A, OTUB1, MTDH, MSI2, KMT2C, ZNF84, YEATS2, ZBTB7A, RAP1GAP, PLCG1, ST6GALNAC1, OCIAD1, ATP6V0E1, CDK11A, KIFC3, R3HDM4, CHAF1B, GPBP1L1, LARS1,
UBR2, AMPD3, TNRC6A, FRYL, E2F4, CCDC47, JUN, UBAP2L, SRSF8, ERICH1, HERC1, MYL6, GGA2, DNM1L, AHCTF1, TM9SF3, SYF2, RFC3, SCARB1, PPP2R1B, IPPK, KHDC4, EGFL8, ACAP2, ATAD2,
CIAO1, TCF25, BNIP3, STAG3L2, PPP1R12C, SZRD1, PPWD1, PPM1G, AARSD1, SRRM2, API5, METTL2B, JAK2, SEC16A, TIMM44, PDCD11, RHAG, CDK5RAP1, SNHG8, RANBP10, SCAF1, TSPAN14, GLB1, HUWE1, FAM76B,
NUDT19, MTERF1, PRPF39, PPP1R21, TERF2, SLBP, DDX24, WDR4, KXD1, GRK2, TRMT10B, GCN1, CSPP1, NPC1, GPS1, COPG1, EEF1D, MARK4, TCOF1, MINK1, TTC1, ZFHX3, SLC25A42, SDF4, ACAP3,
CDC27, TRMT11, CDYL, TRIT1, PRC1, WDR5, APBA2, KRIT1, RNVU1-2A, SPSB3, DMXL2, SF3A2, TIA1, NUDCD3, ARF5, PUM1, UQCRC1, VAMP4, SS18, ZNF24, MCM7, CCNL1, AMPD2, ATP11B, DPM1,
CALCOCO1, PDK1, PARP4, ATP1B3, EPB41, HSP90B1, TMED4, SERBP1, FBXO11, NAT10, RPL13A, OR51I1, ZBTB40, RPL26, BCL2L2-PABPN1, EGLN1, XPOT, GTF2IRD1, DNAJB12, TICRR, UTP18, HNRNPUL2-BSCL2, IWS1, SLC39A7, AAMP,
KIF22, SMG9, TRA2A, WDR33, IQSEC1, H1-10, TRAPPC14, GANAB, RAB11FIP1, SSBP3, ZBTB17, PI4KA, HNRNPD, RPL37A, WEE1, MFAP1, TCF12, TNIP1, CCDC136, CHD1L, ADCY7, MED6, TTF2, FASN, DENND5A,
URM1, ATAD5, SNX5, CSNK2B, TANGO2, RN7SKP217, KRT18P31, THOP1, STX4, RPS27, BMP2K, MAN2A2, VAV3, LINC01667, TMEM248, TOMM7, ZNF160, ZFC3H1, AFMID, FLNA, NT5C3B, PLA2G6, USP34, UCP2, INPP4A,
P4HA2, ANO9, RUNDC1, NOL6, HCFC1, UBA2, BRIP1, RCOR3, ZFP91-CNTF, MARK2, ZNF529, FAR2P4, MTRR, HK1, SELENOS, FAN1, ST3GAL2, ITGA2B, GSTM4, CDT1, LGR4, TBX1, PRMT3, STX17, ARHGEF12,
ATP11A, FOXK2, EIF3L, ENGASE, CNBP, ZMIZ2, GOSR2, ECPAS, KIF5A, MED13, PHF21A, CCDC43, CANX, MLEC, ASPH, RN7SKP224, GLOD4, N4BP2L2, ARID4B, UQCC1, CEP85, SAT1, LETM1, KLHDC4, NUP210,
RPL4, LSM14A, MRPS14, EEF2, EIF3A, UBE2G2, ARIH1, APLP2, SMC1A, HSP90AB3P, GNL3, DDX42, TAMM41, ATF2, GADD45A, RPL27A, SLCO5A1, CEP95, RBBP4, DPP8, EIF2B5, NUP58, PNRC1, TRIP12, PUM2,
TOM1L1, CC2D1B, SH2B3, SURF6, TXLNG, MAPKAPK2, RBM25, ZDHHC8, CLCN7, GSTM2, IPO9, PIGT, PCSK9, KANSL2, STING1, SSR3, GPATCH8, BST2, XYLB, TAF1C, LRRFIP2, FAF1, ZBTB35, RN7SKP91, NKTR,
XPO5, PIH1D1, TMEM214, YWHAG, DKC1, SUN1, RRBP1, RDH13, P3H1, ASH2L, FTX, SUDS3, FAM153CP, TSC1, TMEM44-AS1, TP53BP2, RIPK1, HSP90AB1, CASP9, U2SURP, IQGAP1, RPS14, RAB3GAP1, REST, POFUT2,
LZTR1, FOXJ3, HNRNPLL, UGCG, CTNND1, IDI1, PTPA, PPOX, MTCL2, UBA1, SLTM, CCND2, SLC25A25, KIF20A, CALR, TAL1, RCCD1, ARHGAP11A-SCG5, RPS20, PCMTD2, NCAM2, SLC35E2B, AGO3, CNNM3, MACROH2A1,
RN7SKP291, MYO19, HDAC1, SRSF3, PLCD1, MRPS21, HNRNPUL1, ILF3, EEF1AKMT2, POLR1C, ATF6B, EIF3D, DNAJC9, UBQLN1, RIT1, RN7SKP90, WAC, CXXC1, UBP1, HK2, DNM2, XAB2, BRD9, STIL, MESD,
STK4, ZNF587B, SRPK1, NOP2, SNAPC1, MTA1, PPARD, EXOSC7, LRSAM1, BBX, MARCHF6, C2orf42, PIK3CD, WDR55, NUB1, NUDC, RAB11FIP3, EEF1A1P9, H2BC12, SLC2A1, ADGRB3, TRAPPC10, DDX3X, PUS1, ARHGAP42,
AP2M1, MORC3, MAN1A2, PTPN7, USP5, MED12L, SRF, TPM3, SRP72, ACAA1, LAMA5, ADAMTSL4, RNVU1-15, KIF2C, NOM1, NELFCD, FYCO1, SNHG29, MRPL20, HMBOX1, EIF3M, ABHD5, TJP1, CDK9, TPM1,
FAM193B, GADD45GIP1, ZNF195, NAA25, MAU2, SYT10, TACC3, IPO13, ZFPL1, PRKAB1, PRDX2, ATP6V1G1, ARHGAP11B, YY1AP1, CMSS1, PSMD6, RHOBTB3, ABCB6, TUT4, MRFAP1, KANSL3, BOP1, ZNF496, MED23, ANXA11,
KRT18P5, SLC7A5, SMC5, WBP2, PPP1R10, MMP17, MAP1B, VIRMA, MED28, RNU2-4P, OTUD6B, SHMT2, POLR3A, NCAPH, LSG1, CBFA2T3, STAR, PURA, UBE2S, ADAMTS14, WHRN, ANKRD18DP, ATM, TRPS1, CREBBP,
PYDC2-AS1, PAN2, EFTUD2, SSRP1, NUMA1, THUMPD3-AS1, ZC3H4, UBN2, SLC1A5, ABCF2, COG8, UPF3A, PAF1, MIR223HG, STARD10, MRPS31, DMTF1, XPO6, H2BC17, RBBP5, SMARCC2, PITPNB, STAM, SRBD1, BAZ1B,
AP2B1, INO80E, TRAPPC3, RAD21, NSD3, KAT6A, RNF103, PIK3CB, COG7, XRCC5, IKBKB, IPO11, STK25, GLUD1P3, TUBB4B, MCTS2, CCNA2, MORC2, SMARCA2, FANCI, GNA13, DDX27, SPEN, NCBP2, ATP2B4,
PPP1CC, DNAAF9, TCF3, SGO2, CTDSP2, FASTKD4, TRABD, DRG1, GNL3L, EIF2B4, YARS1, UNKL, GTF2F1, NIPBL, COG4, CDC25A, CNOT8, NDUFB8, RPL18AP9, PCM1, ADCK5, SOCS2, PACS1, B2M, HHEX,
LONP1, CDC50A, RNF4, TNFSF9, PTP4A3, MPP1, CHRM5, SLC22A4, PRKAR1B, RTN4, LBR, SPTB, DGCR2, TRIM58, KRT18, MCM3AP-AS1, BSCL2, H2BC11, LNPK, TNPO1, BLOC1S5-TXNDC5, ANKIB1, AAMDC, LMNB2, GUSBP1,
PDLIM1, TOP3B, PAXIP1, RN7SKP133, DHX36, PCCB, GSTO1, ALDOC, DAPK1, PDE3A, SAR1A, NCKAP1, YIF1B, SMARCA5, HERC2P3, FERMT3, GOLGA3, SLC25A39, AMBRA1, CCT3, ZNF267, MIER2, PHF14, SLK, H2AX,
CENPX, PANK2, PIAS2, PKD1P6-NPIPP1, BRD8, AGRN, CSNK1G2P1, DCAF13, SLC29A1, PLEKHA2, BLMH, FIP1L1, BCL7A, PI4KAP2, HNRNPF, ASAH1, ANXA2R-OT1, TAF1D, TUBB6, TRIP6, MAP4K3, PLXND1, HTATSF1P2, PSME3IP1, LY6G5B,
LCAT, PPP1R13L, ELOA, PPP6R2, LINC02476, ZNF451, EIF2AK1, NCAPH2, KMT5A, FZR1, ZMYND8, TMEM63B, HNRNPA1, TUBGCP2, PRPF3, LMBR1, DPF2, BIRC6, AGPAT5, SEPTIN11, PNN, CACTIN, RNF213, ING5, RPS16,
KYAT1, ZFYVE9, SMC6, XPO4, SAPCD1, GCNT1, PDIA4, DHX8, CCS, EIF1B, NR3C1, SYNRG, C5orf24, PDPR2P, IMMP1L, DUS3L, TAOK2, SDHAP1, UBXN8, CLOCK, LENG8, ADGRL1, LDB1, PABPC1, PPIL2,
C6orf89, DNAJC1, SNRNP200, WDR70, ARHGAP11A, RNU1-104P, MICOS10, VPS8, PRRC2C, CCDC8, CAPN2, PGGHG, IKBIP, GUCA1B, TENM1, SRSF5, FCGR2A, SIM2, MIR663AHG, GALNT2, RAB3A, BAZ2B, HBS1L, CCDC82, KAT2A,
ENSA, ZNF746, IL17RC, SMCHD1, TBC1D14, ORC5, UBB, CACNA1A, SMARCD2, SLC39A3, SYCP2L, STT3A, MXI1, PPAN-P2RY11, UCA1, MED24, CRTC1, SIDT2, PLIN3, BMS1P4-AGAP5, PRKCQ-AS1, WTAP, ZNF841, RPS27A, CAMSAP1,
RMND5B, HSF4, UBC, PIP5K1C, CAPN7, SENP5, SMG1P3, UQCC2, YME1L1, TMEM138, RSRP1, ZNF207, NVL, MAPK9, AXIN1, RANBP2, RNF103-CHMP3, HTATSF1, RN7SKP130, S100A13, OR51B5, RAD54L2, APOLD1, CEP250, MAN1B1,
RAI14, SFPQ, NOL4L, PKN1, HEXIM1, TM9SF4, PPP4R3A, SMAD2, GPR107, S100PBP, ELOA-AS1, POFUT4, DVL3, NDE1, ICAM5, SEPTIN8, BNIP2, UVSSA, ESYT1, DDX39B, PSMB1, LRPAP1, RBM42, CEP164, RXRB,
RBM41, NDUFA13, AGPAT1, CEP350, LRRC40, PPP1R9B, LYAR, MIR126, ABO, CDCA8, SREBF1, MZF1, ZNF248, USP39, COPS7B, WDFY2, HM13, SLC30A5, KNSTRN, FKBP4, DST, ATP2A2, CLPTM1L, TSNAX, AP3D1,
KDM2B, TGFBR1, RHPN1, OSBP2, TPTEP2-CSNK1E, PWWP3A, MORF4L2, MED8, G6PD, UHRF1, PSMD5, SEC24B, GARS1, INCENP, LMTK2, KIF24, FTSJ3, MCM3AP, PWP1, UQCRQ, GNPAT, RRM1, TIMM23, TSPYL6, GNAS,
PPIG, GLUL, SNX1, CBLL1, LINC00534, CUL7, HEPH, TRIM25, RN7SKP48, PTBP1, PANK3, PGM3, RPL19, TLE5, GUSB, HDLBP, MDGA1, BCORL1, CRYZL1, SF1, MEN1, XRRA1, ZNF326, PDE4A, NSFL1C,
WRNIP1, SSR1, WDR74, MRPL21, NEMF, RUNX1, VASP, NF1, PPP1R14C, SORCS2, HACE1, GGA1, IQGAP3, TBL2, KCNN4, CHD8, PPIF, EIF3K, KIF21B, STRIP2, COMMD3-BMI1, UBE4B, HAUS5, ANKRD12, ZRANB2,
PYCR2, KLHDC10, RPL13AP3, PABIR2, GLG1, E2F2, STIM1, PNCK, MRPL28, FARSA, EPC2, DHX16, MMS19, PRKD2, ANLN, POLDIP3, USP11, POLG, SETDB1, SUCLG2, USP4, ZNF586, UPF1, ANKLE2, PHF19,
PTOV1, HOXC6, BPTF, PNKP, DYNC1LI2, ERGIC1, POLD1, MAP2K1, GCDH, ZMYND19, NFATC3, MRPL37, NUP85, CC2D1A, SERINC3, RRP1B, SHC1, TBC1D15, NPLOC4, SUGP2, DGKD, PCGF5, STX16-NPEPL1, ATAD3A, UIMC1,
CTNNA3, MTF2, TRIP10, TRIM33, ANXA1, APBB1, NCBP3, TOP1, MCM5, SENP6, AHNAK, ESRRB, CHKB-CPT1B, NBPF1, HELZ, KAT5, UPF2, ZC3H12A, KNTC1, MRPL12, LTV1, DCTN1, BUD31, GRB10, ELP2,
CAT, BDP1, ATXN2, TMEM259, STIP1, ALYREF, PHKG2, MTR, NIP7, PAGR1, H4C8, METAP1, NUP205, TMED7, EIF3B, ZNG1B, METTL3, CLSTN1, LINC02405, H4C9, NAT9, TRPM6, CNOT2, AKR7A2, PRKRA,
MAN1A1, MCM4, RBM14-RBM4, CHTF18, SHF, INTS6L, CPSF1, CTSA, CDK10, MECR, TAF8, FAM229A, RMDN3, NET1, WARS2-AS1, NUP188, THRAP3, ASB1, ACTN1, DDB1, AMFR, NOP53, STX3, TMEM44, RABGGTB,
SAFB, NCLN, CEP104, CNPPD1, KPNA6, TASOR, THOC5, WSB1, RNU2-36P, PPHLN1, GNL2, FTH1, TMEM59, STXBP2, ABL1, NSMCE4A, SNRPD2, GRHPR, USP14, PIAS4, YIPF4, VAMP2, ARHGAP21, NPRL2, FBXW8,
MYO18A, SNAP23, RHOA, PIGG, ATAD3B, ARRDC3, ELOB, LBHD1, ZNF808, MAP3K4, KSR1, RN7SKP211, SIRT7, MYO9B, TENT4B, MRPL41, NSUN2, DDAH2, UBAP2, EPRS1, MRPL35, CHD6, WHAMM, RPS24, CD81,
RBBP6, TSR1, RIC1, UGGT1, CEP44, TNPO2, L3MBTL2, USP24, VPS13A, HSP90AA1, VRK3, LINC02432, PPP1R35, EZH1, JUNB, RGS14, MAD2L2, RBM33, MON2, VPS33B, LMAN2, PLEKHA5, EPHX2, SLC30A6, UBR5,
STAT5A, DOCK9, MTOR, RBM38, UHMK1, ABL2, ZEB2, EHD1, PDIA6, KPNA2, FGFR1OP2, ISYNA1, ANKRD17, KLF6, CYFIP1, CENPT, NRDC, CERS2, CABIN1, VPS4A, CHMP1B, BMI1, RPN1, TMEM181, PPP6R3,
MIR6886, ACACA, RNU6-707P, ASCC1, DHX9, EMC8, RPL10A, CDC16, HGS, CTBP1, SCRIB, SEPTIN2, CFAP77, DTL, MRPS25, DUSP22, AKR1A1, SRP68, POM121, AATF, LRPPRC, MADD, TADA2A, CHD2, TRANK1,
PSMC4, DHFR, KIF3C, ZKSCAN8, KPNA1, MARCHF8, OGDH, STRIP1, CFLAR, RN7SKP30, ZNF212, CRACR2B, ODR4, GSDMB, CD53, TTC31, EEF2K, FOXRED1, CREB1, CCDC14, ARL6IP4, CBFB, HPCAL1, PDHA1, TRIR,
BOD1L1, ZNF277, RICTOR, AKT1, RNF168, ANTXR2, RNF14, ZNF587, TBC1D5, GABRE, JMY, JAG2, PFKFB4, ITPR3, CKS2, RAB11B, SMYD3, EEF1A1P19, CDCA7, SPAG4, RN7SKP193, ZMAT2, TMED9, HSPA1B, ZKSCAN1,
SLC44A2, PCYT1A, IMPDH2, DNAJC21, RABL6, PLA2G12A, BCLAF1, ANKRD10, NDUFS2, CHERP, PRPF38A, NME1-NME2, UAP1, FSCN1, MIR3667HG, STK24, TPX2, VARS1, EHBP1, INO80B, HPS4, NFATC2, ATP6V1G2-DDX39B, RASSF3, SMPD4,
BTF3, CELF1, TMEM245, DVL1, CWC25, KDM5C, ENPP3, USP36, DAPK3, KIF4A, IRAK1, SPATC1L, RREB1, RNF217, TPCN1, HSPA5, NXF1, ZZEF1, SPACA6, INPP5E, GTPBP3, CCDC9, RN7SKP230, TENT4A, COQ8A,
RNGTT, SLC3A2, NFATC1, GINM1, RRM2, ZNF276, CHSY1, FIS1, B3GNT5, MYH9, C11orf58, THOC1, KPNB1, CCDC22, ARL8B, SNRPD3, NPRL3, SKIC3, DDX11, ARHGAP4, RBM5, MLH1, ASAP2, CLCN6, ATP5ME,
MROH1, CNST, ADGRV1, CFAP298-TCP10L, ADRM1, MYBBP1A, TRIM4, CENPB, VPS52, RPTOR, IP6K2, RNF216, EMD, CLASP1, FAM53C, NOSIP, KIF13A, MED22, SH3GLB2, TCEA1, MIR3936HG, GPCPD1
